# RFX8 (regulatory factor X8)

Organism: Homo sapiens
Source: ChEA3 tissue library, pancreas
Content: genes co-expressed with the factor in samples of this tissue

Co-expressed genes (300):
FCGR2C, MGP, MLC1, CITED1, HSPA7, C1QTNF1, CCDC80, STAB1, FOLR2, HOXD9, APCDD1L, BGN, GFAP, ADAP2, KATNBL1P5, MRC2, MS4A14, FAM20A, LTBP2, RP11-191A15.1, SLIT2, C1QA, TLR2, COL23A1, C1QC,
SIGLEC1, CFH, DSPP, KIAA1755, PLTP, RP11-57A24.2, VSIG4, MS4A7, CLEC4GP1, LYVE1, HK3, CSF1R, CDH15, KCNK17, SLC44A5, CXCL12, C1QB, VENTX, DMP1, SORCS2, PLSCR4, CHI3L1, EFEMP1, LPAR6, HLA-DRB4,
PCDHGC3, RASSF4, RP11-96C23.11, FMNL3, C2, SLCO2B1, RP11-268I9.4, TREX2, SH3TC1, CHST1, NNMT, MILR1, TRBV23-1, BMS1P3, PLXNA1, RPL32P1, CGB5, CGB3, FBLN5, MYL2, SPRY1, RP11-848G14.5, OR4G3P, KRT14, KRT16P6,
A4GALT, EDN2, SPHK1, COL14A1, ZCCHC24, SVIL, CTB-60B18.6, ANKK1, GOLGA6L2, SIGLEC7, SCNN1G, GS1-124K5.9, LAIR1, GPR68, MTCO3P5, CD14, CGB8, CGB2, RGS1, MEMO1P5, RP11-558F24.2, VCAM1, HS3ST3A1, FAM186B, HLA-DRB1,
SIRPB2, KRT17P1, MS4A4A, LCE3D, P2RY6, CTB-60B18.22, CSF1, KRT16, PODNL1, SLAMF8, CLCA2, PDLIM3, MEGF6, MT1P3, TNXB, SCNN1B, KRT17P2, FAM20C, RP3-522P13.2, HAUS7, COL8A1, FCGR1A, TNXA, ROS1, CD4,
MUC12, AC255093.2, RNF24, RP11-539E17.3, TSC22D3, HRH2, RP1-137F1.3, SLFN11, KAZALD1, KRT16P3, IL34, CIITA, NFIB, PRSS36, PLA2G5, IFITM10, UNC5B, TFCP2L1, MAP4K4, MTCO2P33, IVL, FCGR2B, METRNL, RBMS1, PCOLCE,
RP11-807C20.2, IL10RA, KRT6C, GPR84, P2RX7, RRAS, ZNF415P1, USP32P1, CUL9, AC138744.2, PTPRE, CGB1, TRIM8, CYTH4, C1R, CMAHP, RP11-656G20.1, HLA-DRA, ALOX15B, FRS3, THEMIS2, RP11-495P10.10, HOXD10, U82695.9, ITGA10,
CGB7, HDC, KRT16P4, LILRA6, LILRB2, PDPN, OVCH2, SYNPO, GAPDHP54, SNRPGP13, C7, PLXDC1, FOXC2, SLC11A1, UCN2, C1S, RBMS1P1, VASN, POM121L9P, HLA-DMA, C4B, RNF166, HCG9P5, TRPM2, EMILIN1,
LHB, LILRB1, EEA1, IL15RA, PLXND1, KRT16P5, RP4-725K1.1, GJA5, RNF149, DNAAF9, MAP3K6, NAIP, PLEKHG5, IP6K3, GBGT1, MAP3K3, SLC20A1, STING1, CD209, OR1X1P, MTND4P22, A2ML1, IL4R, TRIM47, PLEKHO2,
CALHM2, MTND4LP12, UBE2CP3, TMEM106A, GS1-124K5.10, RP11-153M7.1, TRIM74, WDR91, PEX6, ARAP3, DPRXP4, SH3BP2, CEBPB, PMP22, CMKLR1, SAXO4, CRCT1, SPATA20P1, JAK3, MICAL2, RP11-34P13.16, ATP5MC1P6, LRP1, PRRX1, RNF112,
HRH1, RBMS3, COL7A1, ARID5A, SNRNP70, RP11-295K3.1, TRAJ32, CSF3R, RP11-1070B7.2, CTD-2218G20.1, TIMP3, MTND4LP9, DPPA2P4, SLITRK4, RP11-301A5.2, PRSS53, RCN3, RSRP1, TTC7A, FMNL1, ENDOU, FCHSD1, HLA-DPA1, RP11-501M7.1, ZNF862,
NFIC, KLC3, ARHGAP22, SHOC1, NTF6B, CTB-60B18.10, SNCG, RPSAP52, DENND3, PPP1R15A, RNF175, CCDC88A, CD40, GGT5, SLC39A13, COL6A1, HEG1, IGLL4P, EML3, RP11-260N14.1, RP11-215A19.2, SEPTIN4, CRACDL, COL6A2, TWIST1
